PTTG1IP (Homo sapiens): relations recorded in curated interaction databases

PTTG1IP interacts with AFF4 (BioGRID) [PMID 35831314]; AMIGO1 (IntAct/BioGRID) [PMID 32296183]; AP3S1 (BioGRID) [PMID 35831314]; ATN1 (IntAct) [PMID 32814053]; ATP6AP2 (IntAct/BioGRID) [PMID 32296183]; BCLAF1 (BioGRID) [PMID 35831314]; CANX (BioGRID) [PMID 35271311]; CAVIN2 (BioGRID) [PMID 35831314]; CLEC7A (IntAct/BioGRID) [PMID 25416956, 32296183]; CRYAA (IntAct) [PMID 32814053]; EIF3C (BioGRID) [PMID 35831314]; ENG (IntAct/BioGRID) [PMID 31540324]; EPHX1 (BioGRID) [PMID 35831314]; HRAS (BioGRID) [PMID 30639242]; IFITM1 (BioGRID) [PMID 34709727]; IFITM3 (BioGRID) [PMID 34709727]; KLK6 (IntAct) [PMID 32814053]; KRAS (BioGRID) [PMID 30639242]; LAMP1 (BioGRID) [PMID 35271311]; LDLRAD1 (IntAct/BioGRID) [PMID 25416956]; NAF1 (BioGRID) [PMID 35831314]; NAPA (BioGRID) [PMID 35271311]; NSDHL (BioGRID) [PMID 35831314]; PTGS1 (IntAct) [PMID 32814053]; PTTG1 (BioGRID/HPRD) [PMID 10781616].
PTTG1IP interacts with RAB11A (BioGRID) [PMID 35271311]; RAB4A (IntAct/BioGRID) [PMID 21988832]; RAB7A (BioGRID) [PMID 35271311]; RPL27 (BioGRID) [PMID 35831314]; RPS17 (BioGRID) [PMID 35831314]; SGCB (IntAct/BioGRID) [PMID 32296183]; SLC22A23 (IntAct/BioGRID) [PMID 32296183]; SLTM (BioGRID) [PMID 35831314]; STX12 (BioGRID) [PMID 35271311]; STX6 (BioGRID) [PMID 35271311]; STX7 (IntAct/BioGRID) [PMID 26186194, 28514442, 35271311]; STX8 (BioGRID) [PMID 35271311]; TFRC (BioGRID) [PMID 34709727]; THRAP3 (BioGRID) [PMID 35831314]; TMEM106C (IntAct/BioGRID) [PMID 32296183]; TMEM115 (BioGRID) [PMID 35831314]; TMPRSS2 (IntAct/BioGRID) [PMID 32296183]; TNFSF14 (IntAct/BioGRID) [PMID 32296183]; TP53 (BioGRID) [PMID 24506068, 25408419]; TRIM25 (BioGRID) [PMID 29117863]; TTC1 (BioGRID) [PMID 35831314]; VAMP3 (BioGRID) [PMID 35271311]; VAMP8 (BioGRID) [PMID 35271311]; VTI1B (BioGRID) [PMID 35271311]; ZRANB1 (BioGRID) [PMID 35944360].